Organism: Homo sapiens
Source: Harmonizome dataset TISSUES Text-mining Tissue Protein Expression Evidence Scores
Set type: tissue
Association: protein-tissue associations from automated text-mining of biomedical literature
Measurement: association by text-mining

Genes (209):
ADH1A, IDI2, IL10RB, SLC16A13, TUBE1, LRBA, CTU1, ACACB, RPL12, MRS2, MAP3K6, BARX1, MX2, RPS13, LGALS14, MDH2, ACACA, YARS1, MGAM, FBP1, IL10RA, MUC19, NDC1, H3C15, H3C14,
H3C13, GLB1, NETO2, RNASEH2A, RPS9, IL1A, MAPK6, CSN1S1, LINC00207, NAGPA, ADH4, ALB, TYR, ACP3, SOD2, HLF, IDI1, NGF, INS, CAT, ADH1B, ADH6, IDH2, ST8SIA1, POMC,
TH, MDH1, MUC5B, CLPB, MX1, PHLPP1, PRODH, ALPG, ALPL, GUSB, ALPP, GFAP, TNF, MMP9, MMP15, THEM5, PRRC2A, SLC1A7, LCMT2, TMC6, DECR1, TNFRSF9, DHPS, LPCAT3, PCK2,
PCK1, BAIAP2, IGF1, FAM20C, AMT, BCL2L11, PLG, GLDC, IRGM, MIER1, BOLL, TGFB1, SELENOW, CES2, ADAM15, ELF5, NEFH, H2AC7, H2AC14, H2AC12, H2AJ, MMP11, MACROH2A2, H2AC17, H2AB1,
H2AZ2, H2AB2, GSR, SRRM2, ENO2, H2AC11, KIN, FN1, PCNA, H2AC4, H2AC8, MMP2, SEMA7A, ERF, AVP, CYP2B6, GML, SORD, EHF, SIRT5, PRDX5, SIRT7, SST, MACROH2A1, ARHGEF7,
IVD, SHKBP1, PTH, KRT75, ELOVL6, G6PD, SIRT4, ESD, CD4, NBPF8, TF, SNCB, THY1, SLC35B2, PSG9, CASP3, ATG16L1, CKAP2, TIMELESS, KRT86, USH2A, PGK1, DICER1, AZGP1, IMPDH1,
MPG, B4GALNT1, SLC9A1, ARAF, PGR, KNTC1, SAMHD1, MAT1A, PDGFD, HPN, GH2, GLUL, ACKR1, MAG, SIRT6, MUC16, LXN, TGFA, ACO1, GART, WNT10A, FANCD2, TIPARP, PGD, ISG20,
AGPS, ADH5, GALP, F9, SKAP2, SIRT3, CSTB, H3C12, H3C4, H3C11, H3C8, H3C7, H3C2, SULT1E1, SIRT2, CSF2RA, FDPS, CAMK2B, H3C6, EN1, KLHL27, H3C3, H3C10, H3C1, TFAP2A,
CYCS, MUSTN1, SLC25A16, ENO1, MPIG6B, MMP10, H2AC20, H2AC18, H2AC19

Set: tissue culture
Growing plant or animal tissues outside of the body, as in a nutrient medium in a laboratory; similar to cell culture, but cells are maintained in their structured, tissue form. (BRENDA Tissue and Enzyme Source Ontology, BTO_0001384)
